Organism: Homo sapiens
Source: Enrichr library PFOCR Pathways 2023
Set type: genes read from a pathway figure of a published paper
Resource: https://pfocr.wikipathways.org/

Genes (11):
- STAT3 (signal transducer and activator of transcription 3)
- SOX2 (SRY-box transcription factor 2)
- TCF4 (transcription factor 4)
- GSK3B (glycogen synthase kinase 3 beta)
- APC (APC regulator of Wnt signaling pathway)
- MAPK1 (mitogen-activated protein kinase 1)
- SMAD4 (SMAD family member 4)
- NDRG1 (N-myc downstream regulated 1)
- NANOG (Nanog homeobox)
- CDH1 (cadherin 1)
- FOXC2 (forkhead box C2)

Set: PMC6770301 F2
Study: PMC6770301
